PMC12103066-FEBS-292-2688-s001.pdf-163-LCOR_LCOR
Homo sapiens, Harmonizome dataset Rummagene Transcription Factor Associations 2026

Study: PMC12103066
Set type: transcription factor
Association: gene-transcription factor associations from automated text-mining of biomedical literature
Measurement: association by text-mining

Genes (31):
- CHMP1B (charged multivesicular body protein 1B)
- PFN1 (profilin 1)
- SSRP1 (structure specific recognition protein 1)
- CHMP4B (charged multivesicular body protein 4B)
- DNAJC8 (DnaJ heat shock protein family (Hsp40) member C8)
- SMARCAL1 (SNF2 related chromatin remodeling annealing helicase 1)
- NABP1 (nucleic acid binding protein 1)
- ARHGAP1 (Rho GTPase activating protein 1)
- GCNT1 (glucosaminyl (N-acetyl) transferase 1)
- SDC3 (syndecan 3)
- TNPO3 (transportin 3)
- NRF1 (nuclear respiratory factor 1)
- RANBP3 (RAN binding protein 3)
- OXSM (3-oxoacyl-ACP synthase, mitochondrial)
- TGFB1I1 (transforming growth factor beta 1 induced transcript 1)
- MRTFA (myocardin related transcription factor A)
- RFC2 (replication factor C subunit 2)
- CDC40 (cell division cycle 40)
- SQLE (squalene epoxidase)
- ERGIC2 (ERGIC and golgi 2)
- SLC27A4 (solute carrier family 27 member 4)
- RNF113A (ring finger protein 113A)
- PSMD10 (proteasome 26S subunit, non-ATPase 10)
- ACSL5 (acyl-CoA synthetase long chain family member 5)
- XRCC6 (X-ray repair cross complementing 6)
- ERAP1 (endoplasmic reticulum aminopeptidase 1)
- CCNA2 (cyclin A2)
- C11orf24 (chromosome 11 open reading frame 24)
- GOLM2 (golgi membrane protein 2)
- XPNPEP3 (X-prolyl aminopeptidase 3)
- STK17A (serine/threonine kinase 17a)
